# NFIC (nuclear factor I C)

Organism: Homo sapiens
Source: ChEA3, Enrichr query co-occurrence library
Content: the 300 genes that most often appear with the factor in gene lists submitted for enrichment analysis

Co-occurring genes (298):
NFIX, NCOA3, NCOR2, HHAT, PXDN, BHLHE40, PLEC, NFIB, NFIA, CTDSP2, EGR1, DDR2, AHNAK, ZFP36L1, CDKN1A, ZBTB7A, JUN, ZFHX3, LMNA, TRAF3, ZMIZ1, DPYSL2, LRIG1, TNS1, HOOK2,
FOSL2, FOS, PKN1, JUNB, ITM2C, PDPK1, MYH9, ZBTB20, IGF1R, RXRA, PRNP, NR3C1, MRTFA, DDIT4, FOXO3, DNPEP, FASN, BCL9L, HSPB1, TIMP2, CD44, C1D, TXNIP, MLF2, ACTB,
MKNK2, NAV1, PIK3R1, GSE1, BTG2, CCND1, HOOK1, AURKB, SH3PXD2A, MEF2D, ARID1A, EGFR, LPP, POLR1G, DLEC1, SMAD3, EEF2, RNASE12, JUND, PLXND1, CELSR1, NDRG1, GSN, DST, FOXK1,
TNS3, FLNB, FOXP1, RARA, DUSP12, FANCA, PTPRF, NAV2, VIM, ID3, KLF13, TCF7L2, CEBPB, CUX1, SMARCA2, GADD45B, IGFBP5, PLPPR3, CCND2, MGLL, TNRC18, HIPK2, ZFP36L2, RREB1, PGAP3,
VEGFA, SREBF1, LGALS1, CAVIN1, MAP1B, MYC, PRKCSH, KLF6, SRRM2, CHD6, IQSEC1, LDLR, RUNX1, RERE, EPAS1, SPTBN1, COL1A1, PTP4A3, SGK1, STAT3, KLF9, TIMP3, RHOB, PLPP3, LASP1,
MEF2C, IGFBP4, FN1, TPM1, KDM6B, SPARC, ZBTB16, ZMYND8, ANK1, NR2F2, TTYH3, COL5A1, HSPG2, IRS2, SLC7A5, EFNA2, LPAR1, PALLD, KIF1B, ARID5B, SOX4, MBNL1, SQSTM1, PRRC2B, IRF2BP2,
ACTN1, ABR, FGFR1, CAPN2, LTBP4, SLC6A6, SRCAP, THBS1, INF2, CIC, KLF4, FKBP5, SYNPO, ID2, ZYX, ANXA2, MIDN, MYO1E, ZFP36, ATXN1, CACNA1A, MYO18A, TNRC6B, SERPINB8, WNK1,
BCL6, SVIL, IRF2BPL, CXXC5, NRP1, TCF7L1, PXMP2, AHDC1, LRRFIP1, WASF2, COL4A2, TGFBI, MARCKS, CREBBP, THRA, FADS1, SMIM29, HSPA8, GNPDA1, PIGU, NFAT5, HMGA1, DAB2IP, LIMA1, CCN1,
TGFBR3, PMEPA1, GDF15, GAS6, SMAD7, NOTCH1, CSRP1, ACTN4, NR4A1, IL6ST, NIBAN2, FTH1, FSCN1, RORA, ASAP1, AGAP1, PKM, KHSRP, PRKCA, CD9, DOT1L, POLR2A, PLXNB2, CHD4, GATD3,
HDAC4, SOX9, AGO2, PRRC2A, GNAS, ECE1, ZEB2, SPEN, SLC38A2, APP, GLUL, SOCS3, EPRS1, ATP2A2, ATP2B4, ETS1, PHLDA1, ABLIM1, LTBP2, TINAGL1, NDST1, TLE3, DNMT3A, ID1, COL18A1,
BCL3, MRPS7, TSC22D1, LAMC1, ERRFI1, TEAD1, SMARCA4, TGFBR2, DLGAP4, FLNA, LARP1, UBTF, ANK3, JUP, CBX6, GNAI2, SERPINH1, HSP90AB1, GTF2I, RTN4, FRMD4A, CKB, ARID1B, PTMA, TLE5,
COL4A1, CDK6, GAS7, SLC29A1, CTSB, ITPKB, ETS2, NACC2, ITGB1, TRIO, NPPC, AKAP12, CHD3, BRD4, BAIAP2, PBX1, HSP90AA1, CASZ1, NR1D1, CRIP2, CEBPD, JARID2, ALDOA
